Organism: Homo sapiens
Source: LncTarD

Negatively regulated targets (1):
- NPR3 (natriuretic peptide receptor 3): Clear cell renal cell carcinoma, histone modification, cell metastasis(+);P38/MAPK signaling pathway(+); PMID 28659173

Targets, other relation (1):
- EZH2 (enhancer of zeste 2 polycomb repressive complex 2 subunit): Clear cell renal cell carcinoma, interact with protein, cell metastasis(+);P38/MAPK signaling pathway(+); PMID 28659173

Regulator (lncRNA or gene): MRCCAT1 (elongation factor for RNA polymerase II 2)
